Organism: Homo sapiens
Source: ChEA3 tissue library, brain
Content: genes co-expressed with the factor in samples of this tissue

Co-expressed genes (300):
TMPO, SRP9, TMSB15A, ZNF22, CKAP2L, SRSF10, CENPQ, MAPK1IP1L, MIS18BP1, HMGB2, TOX3, SRSF3, CKAP2, HELLS, PSMA3, SMC3, EXOSC8, CSNK1A1, HMGB1, ESCO2, SINHCAF, SLX4IP, NUTF2P4, PAICS, NUF2,
BARD1, TRA2A, SUMO2, DDX52, RBMX, NAA15, CNN3, MSMO1, SDCBP, PCLAF, PBK, H2AZ1, BZW1, FANCL, MAD2L1, CKS2, RPL21, KIF11, SET, ATAD2, XRCC5, PTTG1, CRBN, COMMD10, HNRNPC,
RO60, SGO2, ZNF107, EIF2S3, SNRPE, KLHL28, DBF4, IDH1, ZNF43, MRPL47, CBX5, LBR, PAPOLA, PLK4, SUMO1, FANCD2, NUP107, THOC2, DYNAP, HNRNPA1, HSPD1, RPSAP65, PSMA2, ASF1A, WDR95P,
HDAC2, FDFT1, H3-3B, CENPK, RP11-80H18.3, PSMA6, OSTC, ASPM, WTAP, SLC9A3P1, PHF6, HAUS6, NASP, VRK1, SMC4, B3GALT1, RRP15, RP11-485B17.10, ZNF93, CDK1, LYPLA1, ZNF85, NPM1, PFDN4, RAN,
RRM1, HMGN2, EIF3M, DNA2, CCNT2P1, AC114755.3, BIRC5, OR51A5P, NUP37, RAD54B, CDCA7, PPP1R11P1, ANP32E, MARCKS, PPP1CB, PELI2, HAUS1, NONO, ZNF286A, TRIM59, WEE1, CHD7, SUGT1, FARSB, EIF3E,
UBE2G1, ZMYM1, MAPK6, ZNF195, RFX4, TSPAN6, SALL4, AEBP2, TLK1, NUSAP1, SUPT16H, THOC1, BRCA1, MMADHC, CSE1L, PMPCB, ADH5, REST, CSRP2, AC079355.1, NAP1L1, DCP2, SOX4, ZNF730, TMEM33,
ZNG1B, CTD-2339M3.1, SNRPG, HNRNPH1, PABPC1P9, MTF2, ARID2, TGIF1, NUP54, PSMG2, ST13P21, ZNF829, EIF3L, OCLN, TMEM209, DCLRE1C, RAP2C, CDCA7L, PTBP2, MELK, BTF3L4, COA1, CCNG1, ACAT2, ZNF253,
ZNF117, ARF6, HNRNPR, KIF20B, UBE2T, AC016629.7, NOP10, UGDH, PAN3, ZNF639, LCOR, POLE2, FAM76A, CDC23, LSM5, HEATR1, WDR43, SOX6, NHSL1, TMEM97, RFKP2, GSTCD, ADNP2, PAFAH1B2, ABCA13,
G2E3, CEP57, TPX2, MIMS1, CBX3, ILF2, CASP2, HSPE1P13, TRIM24, PHIP, GTF2A2, ZNF738, PNRC2, RP11-366M4.11, PSMA1, G3BP1, SLC25A6P3, LLPH, ZNF100, IGF2BP1, NCAPH, RAD21, CEP57L1, TRA2B, CASP8AP2,
ZNF684, MMS22L, ZNF426, RPS15A, BRIP1, MTERF3, RNF168, SPC25, TOR1AIP2, TMX1, CENPU, AC022182.2, DUSP11, BUB1, LCORL, MTAPP2, RFC3P1, EIF4E, STIL, SCIN, HNRNPA2B1, ING3, DLD, CENPN, RP11-436M15.1,
ARF4, NHLRC2, ZNF451, THAP9, GUSBP2, SF3B6, MPLKIP, INO80D, IFT74, HSPE1, SSBP1, TET1, KIF23, ARRDC3, SMAD5, SRSF7, KIF4A, ATAD5, ERV3-1, RP11-44N12.4, TIA1, TMEM258, ARHGAP11A, RBM39, CLEC2D,
RP11-234B24.6, HMMR, SRP14, RAP1B, FZD3, GINS1, OR5AN2P, CTD-2192J16.17, RFX3, GGPS1, IL12RB1, CMTR2, MCM7, RDX, SLC16A9, EYA3, RTRAF, REDIC1, ZNF141, GNAI3, GDI2, RANP7, MAP3K1, ETFDH, SARNP

Transcription factor: ZNF92 (zinc finger protein 92)
